# pineal complex

Organism: Danio rerio
Source: FishEnrichr library Anatomy GeneRIF
Set type: genes linked to the term through PubMed papers that mention both

Genes (32):
nrp1a 192346 bsx nectin1b gnat2 park7 pitx2 nxph1 elovl4a prune2 unc119a1 ihha ddc tcf7l2 noto sec61a1a opn1sw2 cart1 prkn fgf8a ctnnb1 sox2 rxfp1 med12 tp63
elovl4b tbx2b tac1 sema3d crmp1 mul2 nectin1a
